PATZ1 (POZ/BTB and AT hook containing zinc finger 1)
Homo sapiens, ChEA3 tissue library, urinary

Content: genes co-expressed with the factor in samples of this tissue

Co-expressed genes (300):
ZMYM3, COL26A1, SMO, ZCCHC3, ITM2C, BCL9, WDR6, MLLT1, MEX3A, PBX2, SSBP3, EHMT2, RCOR2, EMID1, ZNF362, FAM171A2, SPSB4, UBTF, KDM2B, MARCKSL1, ZNF423, PIP4K2B, SOX12, WT1, TEAD2,
KLHL14, NEO1, SLC29A2, AUTS2, EFNB3, ZBTB12, H1-10, MDK, TGIF2, MACROH2A2, ELFN1, BMP7, PTOV1, HNRNPA0, CRTC1, ZNF853, PKDCC, CACNA2D2, PRR36, DTX3, SMARCD1, SALL1, BMF, LRRC4B, TMEM94,
RTL6, FGFR2, FIZ1, HOXB6, PNMA8A, BTBD2, BCL7A, IFT140, TCF3, CACHD1, GPC3, PTMS, GRIK5, UNK, ATN1, NR2F1, PIANP, BAHCC1, PCGF2, CTXN1, CDH20, FGD1, CUL7, FBN3, NR2F2,
PCIF1, PAX2, SIX5, EIF3L, FBRSL1, SLC32A1, SMARCB1, ZNF467, EFS, FAM171A1, ADGRL1, DGKK, POLDIP3, NISCH, LMX1B, DNMT3A, TSPOAP1, HOXD11, GAL3ST3, INPPL1, RNF44, EBF4, HOXC4, TSC2, DYRK1B,
CCDC8, GIGYF1, PTK7, SYNGAP1, CNTFR, SH2B1, PABPN1, CCDC88C, MAGED4B, HOXB3, ID4, BRSK1, PACS2, WASF3, USP11, SF1, RTL5, MTA1, PCED1A, CCAR2, RBM15B, UNC5C, IL17RD, SALL2, EMILIN3,
NFATC4, ZNF618, NCOA5, AC009336.19, STOX1, AKAP8L, DACH1, ALDH1A2, SAMD11, NREP, ILF3, SLC35E2B, TUBB2B, TSPYL4, FZD2, KNDC1, SHC2, SBK1, PNMA3, CABIN1, COL2A1, PLPPR3, STMN1, TBKBP1, DOC2B,
JPH4, GOLGA2P7, MAGEL2, PYGO2, INTS15, ETV4, PLCG1, HOXD10, DVL2, CASC3, CPXM1, HOXB5, FOXP4, CRIPTOP7, ADAMTS15, DCAF7, MED25, ACIN1, HEPH, TRIM28, SMARCA4, PHF21B, TRIL, OBSL1, SAMD1,
HOXB8, NYNRIN, ST8SIA2, UNCX, DACT2, KAT5, HNRNPL, CBX2, GPR173, MAML1, PRRC2B, SMARCD3, ZNF579, USF2, MSL1, ARHGAP39, CPSF1, RAB11B, MEST, HOXD4, PODXL2, UNC119, SLIT1, USP22, ZFTA,
RBM10, C20orf96, EVL, ZNF358, HOXA5, HOXC10, SLC22A17, APEX1, FZD7, IGDCC3, DBN1, FOXC2, USP19, B4GALNT3, TRIB2, SNRNP70, ISYNA1, MAMSTR, ZNF580, ZNF384, CPSF7, WNK2, SPTB, ANO8, MKS1,
B4GALNT4, MED24, IRF2BP1, CRB2, HOXD9, SEMA6C, KCNH2, PNMA1, RET, WASHC1, ZSCAN1, HEXD, ZBTB22, BRD3, APBB1, GNAS, HOXB9, SPPL2B, ROR2, DCAF15, PNMA8B, SIX2, CIC, CTCF, KCNH3,
RASSF10, IP6K1, COPG2, ZC3H7B, SF3A1, ZNF775, STRN4, KCNC3, QARS, ATAT1, SRF, KLHL25, ZSCAN18, KLHL22, RBM4, ZNF740, TMEM98, MED16, SSBP4, LRP4, PALM, LYPD1, MBD6, CROCC, MFAP2,
PHF2, BAG6, MEN1, ROBO2, CIB2, SCUBE3, PIAS4, MSI1, REC8, NOP53, LDB1, LPAR2, GLT1D1, XRCC1, XAB2, ARHGAP33, VANGL2, NR2F6, CTDSP2, CECR2, NIPSNAP1, BCAM, ZNF48, SELENOV, GDI1
